FOXP3 messenger RNA (FOXP3 mRNA)
Therapeutic Target Database, clinical trial target

Gene: FOXP3
Synonyms: Scurfin
Class: mRNA target
Function: Transcriptional regulator which is crucial for the development and inhibitory function of regulatory T-cells (Treg). Plays an essential role in maintaining homeostasis of the immune system by allowing the acquisition of full suppressive function and stability of the Treg lineage, and by directly modulating the expansion and function of conventional T-cells. Can act either as a transcriptional repressor or a transcriptional activator depending on its interactions with other transcription factors, histone acetylases and deacetylases. The suppressive activity of Treg involves the coordinate activation of many genes, including CTLA4 and TNFRSF18 by FOXP3 along with repression of genes encoding cytokines such as interleukin-2 (IL2) and interferon-gamma (IFNG). Inhibits cytokine production and T-cell effector function by repressing the activity of two key transcription factors, RELA and NFATC2. Mediates transcriptional repression of IL2 via its association with histone acetylase KAT5 and histone deacetylase HDAC7. Can activate the expression of TNFRSF18, IL2RA and CTLA4 and repress the expression of IL2 and IFNG via its association with transcription factor RUNX1. Inhibits the differentiation of IL17 producing helper T-cells (Th17) by antagonizing RORC function, leading to down-regulation of IL17 expression, favoring Treg development. Inhibits the transcriptional activator activity of RORA. Can repress the expression of IL2 and IFNG via its association with transcription factor IKZF4 (By similarity).

Drugs by highest clinical status
Phase 1: AZD8701
